hormone transport
Mus musculus, Gene Ontology annotations

The directed movement of hormones into, out of or within a cell, or between cells, by means of some agent such as a transporter or pore.

Identifier: GO:0009914
Parent terms: is a transport; is a regulation of hormone levels
Child terms with annotated genes: hormone secretion (107); thyroid hormone transport (14)
Aspect: biological process
Evidence codes: ISO sequence orthology

Genes annotated directly (2):
- Slc16a2 (solute carrier family 16 (monocarboxylic acid transporters), member 2): involved in, ISO
- Oxt (oxytocin): involved in, ISO

Further genes annotated to more specific terms (118):
- Rab11fip2 (RAB11 family interacting protein 2 (class I))
- Tmf1 (TATA element modulatory factor 1)
- Snord33 (small nucleolar RNA, C/D box 33)
- Stx1a (syntaxin 1A (brain))
- Wnk4 (WNK lysine deficient protein kinase 4)
- Abcb1b (ATP-binding cassette, sub-family B member 1B)
- Fshb (follicle stimulating hormone beta)
- Vip (vasoactive intestinal polypeptide)
- Trpv6 (transient receptor potential cation channel, subfamily V, member 6)
- Hnf1a (HNF1 homeobox A)
- Gata3 (GATA binding protein 3)
- Rapgef4 (Rap guanine nucleotide exchange factor (GEF) 4)
- Lep (leptin)
- Crym (crystallin, mu)
- Btk (Bruton agammaglobulinemia tyrosine kinase)
- Smpd3 (sphingomyelin phosphodiesterase 3, neutral)
- Ube2q1 (ubiquitin-conjugating enzyme E2Q family member 1)
- Agt (angiotensinogen)
- Syt7 (synaptotagmin VII)
- Smad2 (SMAD family member 2)
- Snap25 (synaptosomal-associated protein 25)
- Cplx1 (complexin 1)
- Snord32a (small nucleolar RNA, C/D box 32A)
- Rab3a (RAB3A, member RAS oncogene family)
- Abcb1a (ATP-binding cassette, sub-family B member 1A)
- Syt4 (synaptotagmin IV)
- Cplx3 (complexin 3)
- Edn3 (endothelin 3)
- Ffar4 (free fatty acid receptor 4)
- Inhba (inhibin beta-A)
- Fshr (follicle stimulating hormone receptor)
- Vgf (VGF nerve growth factor inducible)
- Il6 (interleukin 6)
- Cckar (cholecystokinin A receptor)
- Exoc3l (exocyst complex component 3-like)
- Rab11b (RAB11B, member RAS oncogene family)
- Ighe (Immunoglobulin heavy constant epsilon)
- Slc7a5 (solute carrier family 7 (cationic amino acid transporter, y+ system), member 5)
- Mc4r (melanocortin 4 receptor)
- Slc17a4 (solute carrier family 17 (sodium phosphate), member 4)
- Hmga1 (high mobility group AT-hook 1)
- Park7 (Parkinson disease (autosomal recessive, early onset) 7)
- Snord35a (small nucleolar RNA, C/D box 35A)
- Fam3b (FAM3 metabolism regulating signaling molecule B)
- Serpina7 (serine (or cysteine) peptidase inhibitor, clade A (alpha-1 antiproteinase, antitrypsin), member 7)
- Slc16a10 (solute carrier family 16 (monocarboxylic acid transporters), member 10)
- Il1rn (interleukin 1 receptor antagonist)
- Raf1 (Raf1 proto-oncogene, serine/threonine kinase)
- Cyb5r4 (cytochrome b5 reductase 4)
- Foxd1 (forkhead box D1)
- Pclo (piccolo (presynaptic cytomatrix protein))
- Ffar1 (free fatty acid receptor 1)
- Gpr119 (G-protein coupled receptor 119)
- Snx19 (sorting nexin 19)
- Snord34 (small nucleolar RNA, C/D box 34)
- Anxa1 (annexin A1)
- Ccdc186 (coiled-coil domain containing 186)
- Mafa (MAF bZIP transcription factor A)
- Tbx3 (T-box 3)
- Prkaca (protein kinase, cAMP dependent, catalytic, alpha)
- Npff (neuropeptide FF-amide peptide precursor)
- Slco1a5 (solute carrier organic anion transporter family, member 1a5)
- Acvr2b (activin receptor IIB)
- Slc7a8 (solute carrier family 7 (cationic amino acid transporter, y+ system), member 8)
- Ghrh (growth hormone releasing hormone)
- Ildr2 (immunoglobulin-like domain containing receptor 2)
- Fam3a (FAM3 metabolism regulating signaling molecule A)
- Htt (huntingtin)
- Glp1r (glucagon-like peptide 1 receptor)
- Niban2 (niban apoptosis regulator 2)
- Kcnq1 (potassium voltage-gated channel, subfamily Q, member 1)
- Ecrg4 (ECRG4 augurin precursor)
- Rab1a (RAB1A, member RAS oncogene family)
- Trpv4 (transient receptor potential cation channel, subfamily V, member 4)
- Ywhaz (tyrosine 3-monooxygenase/tryptophan 5-monooxygenase activation protein, zeta polypeptide)
- Ptprn (protein tyrosine phosphatase receptor type N)
- Cacna1c (calcium channel, voltage-dependent, L type, alpha 1C subunit)
- Cdk16 (cyclin dependent kinase 16)
- Slco1c1 (solute carrier organic anion transporter family, member 1c1)
- Edn1 (endothelin 1)
- Ptprn2 (protein tyrosine phosphatase receptor type N polypeptide 2)
- Fkbp1b (FK506 binding protein 1b)
- Dio2 (deiodinase, iodothyronine, type II)
- Lyn (Lyn proto-oncogene, Src family tyrosine kinase)
- Rab44 (RAB44, member RAS oncogene family)
- Syt13 (synaptotagmin XIII)
- Abcc2 (ATP-binding cassette, sub-family C member 2)
- Fzd4 (frizzled class receptor 4)
- Vamp2 (vesicle-associated membrane protein 2)
- Slc18a2 (solute carrier family 18 (vesicular monoamine), member 2)
- Snapin (SNAP-associated protein)
- Aqp1 (aquaporin 1)
- Neurod1 (neurogenic differentiation 1)
- Stxbp3 (syntaxin binding protein 3)
- Myo5a (myosin VA)
- Dgat1 (diacylglycerol O-acyltransferase 1)
- Cpe (carboxypeptidase E)
- Slco6c1 (solute carrier organic anion transporter family, member 6c1)
- Rims2 (regulating synaptic membrane exocytosis 2)
- Adora3 (adenosine A3 receptor)
- Pdx1 (pancreatic and duodenal homeobox 1)
- Cga (glycoprotein hormones, alpha subunit)
- Snap23 (synaptosomal-associated protein 23)
- Rbm4 (RNA binding motif protein 4)
- Cartpt (CART prepropeptide)
- Hnf1b (HNF1 homeobox B)
- Selenot (selenoprotein T)
- Tubb1 (tubulin, beta 1 class VI)
- Tacr2 (tachykinin receptor 2)
- Jagn1 (jagunal vesicle mediated transporter 1)
- Ltbp4 (latent transforming growth factor beta binding protein 4)
- Rab11fip5 (RAB11 family interacting protein 5 (class I))
- Adcyap1 (adenylate cyclase activating polypeptide 1)
- Slco4a1 (solute carrier organic anion transporter family, member 4a1)
- Slc3a2 (solute carrier family 3 (activators of dibasic and neutral amino acid transport), member 2)
- Selenom (selenoprotein M)
- Ghsr (growth hormone secretagogue receptor)
- Slc30a8 (solute carrier family 30 (zinc transporter), member 8)
